Organism: Rattus norvegicus
Source: Gene Ontology annotations
Aspect: biological process
Evidence codes: IMP mutant phenotype

Genes annotated directly (1):
- Csf1r (colony stimulating factor 1 receptor): involved in, IMP PMID:18434589

GO term: negative regulation of platelet formation
Any process that stops, prevents or reduces the frequency, rate or extent of platelet formation.
Identifier: GO:1905220
Synonyms: down regulation of platelet extrusion; down regulation of platelet formation; down-regulation of platelet extrusion; down-regulation of platelet formation; downregulation of platelet extrusion; downregulation of platelet formation
Parent terms: is a negative regulation of myeloid cell differentiation; is a regulation of platelet formation
Regulates: negatively regulates platelet formation
